exocytosis
Candida dubliniensis CD36, Gene Ontology annotations

A process of secretion by a cell that results in the release of intracellular molecules (e.g. hormones, matrix proteins) contained within a membrane-bounded vesicle. Exocytosis can occur either by full fusion, when the vesicle collapses into the plasma membrane, or by a kiss-and-run mechanism that involves the formation of a transient contact, a pore, between a granule (for example of chromaffin cells) and the plasma membrane. The latter process most of the time leads to only partial secretion of the granule content. Exocytosis begins with steps that prepare vesicles for fusion with the membrane (tethering and docking) and ends when molecules are secreted from the cell.

Identifier: GO:0006887
Synonyms: vesicle exocytosis
Parent terms: is a vesicle-mediated transport; is a secretion by cell
Aspect: biological process
Evidence codes: IEA electronic annotation

Genes annotated directly (1):
- CLC1 (Clc1p): acts upstream of or within, IEA
